GO term: myosin-light-chain-phosphatase activity
Species: Gallus gallus
Database: Gene Ontology annotations
Description: Catalysis of the reaction: myosin light-chain phosphate + H2O = myosin light chain + phosphate.
Identifier: GO:0050115
Synonyms: [Myosin light-chain]-phosphatase activity
Parent terms: is a phosphoprotein phosphatase activity
Aspect: molecular function
Evidence codes: IEA electronic annotation; ISS sequence or structural similarity

Genes annotated directly (1):
- PPP1CB (protein phosphatase 1 catalytic subunit beta): enables, IEA; ISS
